2-Methylacetoacetyl CoA thiolase deficiency
Homo sapiens, Enrichr library Rare Diseases AutoRIF Gene Lists

Set type: genes associated with a disease
Resource: https://amp.pharm.mssm.edu/geneshot/

Genes (93):
ABCA1 ABCD1 ABCD2 ABCD3 ACADSB ACADVL ACAT1 ACAT2 AKR1D1 AKT1 AKT3 AOX3P APOA1 APOB APOC3 APOE BAX C2 C5 C6 C7 C9 CA2 CAPS CASP3
CBLIF CCL2 CD36 CD4 CD68 CPT1A CPT2 CROT CYP17A1 CYP7A1 DBP DDIT3 DNAJB1 EHHADH EIF2AK4 ERG FAS GALNS GFAP HADHA HADHB HMGCL HSD17B10 HSD17B4 HSPA8
ICAM1 INHA KIT LCT LDLR LIPE MAK MCC MGA MTHFD1 MTOR MYD88 NCEH1 NFYA NR1H3 OAT PDCD1 PDHX PEX5 PEX7 PGD PHB1 PHYH PTGS2 PTS
RPE SCARB1 SCP2 SLA SP1 SREBF1 SREBF2 TAT TG TLR2 TLR4 TMLHE TNF TOR2A TPR TRMT10C TXNIP UTS2R
